Organism: Saccharomyces cerevisiae S288C
Source: Gene Ontology annotations
Aspect: biological process
Further genes annotated only to more specific terms: 595
Evidence codes: IBA biological aspect of ancestor; IDA direct assay; IEA electronic annotation; IGI genetic interaction; IMP mutant phenotype; IPI physical interaction

Genes annotated directly (24):
- HAL5 (protein kinase HAL5): involved in, IGI with PPZ1 PMID:21237705
- KSP1 (putative serine/threonine protein kinase KSP1): involved in, IMP PMID:18417610
- LAA1 (AP-1 complex accessory protein LAA1): involved in, IMP PMID:16687571; IBA
- MYO1 (myosin 1): involved in, IEA
- NVJ1 (Nvj1p): involved in, IMP PMID:16912077
- PDS1 (securin): involved in, IMP PMID:11149918
- PIL1 (lipid-binding protein PIL1): involved in, IMP PMID:16496001
- PPZ1 (salt homeostasis regulator): involved in, IMP PMID:21237705
- PUF4 (Puf4p): involved in, IMP PMID:9150138
- RAD16 (DNA repair protein RAD16): involved in, IDA PMID:15226437
- RAD53 (serine/threonine/tyrosine protein kinase RAD53): involved in, IMP PMID:18045534
- RAD7 (UV-damaged DNA-binding protein RAD7): involved in, IDA PMID:15226437
- RAX1 (Rax1p): involved in, IMP PMID:25416945; IMP (has end location cellular bud scar; has input NBA1) PMID:25416945; IBA
- RAX2 (Rax2p): involved in, IMP PMID:25416945
- REP1: involved in, IDA (has input SGD:S000029676) PMID:23555963
- RTS1 (protein phosphatase 2A regulatory subunit RTS1): involved in, IMP PMID:19605686
- SAT4 (serine/threonine protein kinase SAT4): involved in, IGI with PPZ1 PMID:21237705
- SEI1 (seipin): involved in, IMP PMID:32349126
- SGF29 (Sgf29p): involved in, IMP PMID:22224423
- SNX3 (Snx3p): involved in, IMP PMID:9456318
- SPA2 (Spa2p): involved in, IPI with AIP5 PMID:31362951
- STI1 (Hsp90 cochaperone STI1): involved in, IMP PMID:24109600
- VTC2 (vacuolar transporter chaperone): involved in, IMP PMID:10480897
- YEL1 (Arf family guanine nucleotide exchange factor YEL1): involved in, IMP PMID:18397879

Genes annotated directly: involved in, IBA (9):
- BMH1 (14-3-3 family protein BMH1)
- BMH2 (14-3-3 family protein BMH2)
- CDC10 (septin CDC10)
- CDC12 (septin CDC12)
- CDC3 (septin CDC3)
- DIF1 (Dif1p)
- EXO84 (exocyst subunit EXO84)
- IST1 (Ist1p)
- SPR3 (septin SPR3)

GO term: intracellular protein localization
Any process in which a protein is transported to, or maintained in, a specific location.
Identifier: GO:0008104
Synonyms: cellular protein localisation; cellular protein localization; protein localisation
Parent terms: is a macromolecule localization
Child terms with annotated genes: intracellular protein transport (371); protein transport (429); protein import into peroxisome matrix, docking (7); protein localization to organelle (418); protein localization to cell surface (1); protein localization to phagophore assembly site (18); maintenance of protein location (43); protein insertion into membrane (41); positive regulation of transcription by transcription factor localization (1); protein localization to membrane (61); protein localization to cell division site (9); protein localization to bud neck (14); protein localization to spore cell wall (1); protein localization to cell tip (2); protein localization to cell periphery (40)
